Organism: Homo sapiens
Source: ChEA3 tissue library, upper GI
Content: genes co-expressed with the factor in samples of this tissue

Co-expressed genes (300):
SPIN2A, FAM169A, PFN3, SUMO1, AC017078.1, RP11-57C19.6, C1QTNF8, RPL7P17, LRRC37A12P, AC068522.4, VN1R31P, RP11-391L3.5, SLCO1B7, RP11-629B11.4, RP5-824H1.1, RP11-234B24.5, RP11-357G3.2, RP11-390F4.2, CTC-559E9.2, SUMO1P4, POU2AF2, PHB1P18, CTB-2L9.1, CYP51A1P2, FCF1P7,
SMIM18, RP4-791K14.2, RAB6C-AS1, RPSAP13, CALHM3, ST13P6, BTBD8, WDR37, BRSK2, RP11-462L8.2, PLEKHG2, TEX56P, KLHDC2, TMEM132E, RP11-129B9.1, RPL10P1, HNRNPKP4, RPL17P45, TOR2A, PLEKHM3, C18ORF21, HAND2, NKAIN1, C4orf33, OR6K1P,
RP11-1012A1.4, RBBP4, HSD17B7P2, RPS4XP13, AK6, LINC02210, PHTF1, FGF10, CNR1, RPL15P21, PEX5L, BCAS2, ENO1P2, RP1-232L22__A.1, ISM1, ARIH2OS, TMEM222, PCDHA7, TDP2, XPR1, ELMOD2, SYT6, NPM1P4, RP11-1036F1.1, RP11-567O18.1,
KBTBD3, NR0B1, RHBDL3, MOCS1, NTPCR, KCNS2, DRP2, INA, CSNK1G3, RPL7P3, NF1P8, KMT2E, RPL10AP5, ULBP1, RPS10P3, PPM1L, DNAH14, SPDYE7P, COLEC10, TMX1, PDK2, RP5-1056L3.3, BEX2, MOB1B, SERPINB6,
CNTN5, RPL14P5, TPRX1, SPAG9, PALM3, CELF5, RPL5P25, CEPT1, TMEM200C, RP11-10L12.2, OR5C1, RP11-719K4.3, NF1P12, TMEM240, XXBAC-BPG181M17.5, PPIHP1, RP11-447H19.3, CTD-2647E9.1, GS1-44D20.1, MTCO1P14, KLHL10, TSPAN10, RP11-307E17.11, RP11-554L12.2, ABC7-42404400C24.1,
ANK2, UPF3AP1, SLC25A5P2, CIRBP, NELL2, EXTL1, RP11-568G11.4, PRKG2, AC097713.5, PANX1, C4orf50, OR4F13P, FAM222B, OCIAD2, HEY1, VWC2L, SLC6A15, ERMAP, LIPN, FKBP4P1, PBOV1, NAP1L5, RP11-613E4.5, ATP5PO, DHRS4L1,
PIP5K1P1, KRTAP1-5, TXNL1, RNF180, RPS4XP10, SYNGR3, BRD7P4, MRPL10, PDE8B, TBC1D19, CXorf65, CCNJL, RP11-25H11.1, KLHL35, RP1-206D15.5, LINGO2, ATP1A3, CHAC2, SRP72, RP11-509M23.1, SUMO2P16, NPHP3-ACAD11, YJU2, HNRNPA1P72, TACR2,
KY, RPL18P13, KLHL28, RPL24P7, SCG3, PPP1R1A, DAGLB, MTCL3, MAGEA2, STMN1, RP11-281O15.7, TAPT1, OR5BE1P, ENSAP2, BCLAF1, AMPH, AGER, PMF1-BGLAP, ADCYAP1R1, DMTF1, RPS7P13, PCDHB7, SCG2, GPR156, ERI2,
H3-3B, PGAP4, GAL3ST1, KIAA0232, ELAVL4, ARSI, MAP1B, NSG1, USP14, XXBAC-B562F10.12, SRSF12, SNX21, TERF1P5, PDSS1P1, RP5-877J2.1, CACNA1E, RET, CXCR1, C8orf88, AGFG2, CAB39L, PPFIA2, CCDC184, LRRC8D, GAREM2,
MMD, RPL21P75, PLAC1, NT5C3B, MARCHF4, DDX19B, GPATCH3, RUFY3, FIBP, ABCB10P3, RP1-22N22.1, PTBP2, RP11-564A8.4, NTHL1, CADM2, RP11-44N17.2, CBLB, CPED1, EXOC6, ZNF723, ZGLP1, AGK, FHIP2A, RPS19, CBX3P1,
SCN3B, METTL4, RP4-566D2.1, NLGN2, MTMR6, ZMYND12, NACAP2, OR6C76, MAP4K2, SNX25P1, TDRD10, LGI4, GAP43, RPS17P2, CTC-539A10.7, NXT1, EFCAB7, RP11-288K12.1, RPS8P3, PGM2L1, TRIM77BP, OLFML1, NDUFS4, OR6C64P, AC004069.1,
NCAPGP1, RFX6, FAM197Y7, PRRT4, MDH1, PKN1, CCDC88A, RP11-1094M14.1, PCDH10, RTN1, PCP4, RP11-313I2.5, GPRIN1, RESF1, DUX4L34, RP11-1074O12.1, ABCB10P1, TLX2, ADGRA1, MYT1, ZNF569, FAM197Y3, DLG2, MRPL49, OR4D10

Transcription factor: MSANTD4 (Myb/SANT DNA binding domain containing 4 with coiled-coils)
